Glis1 (GLIS family zinc finger 1)
Mus musculus, DoRothEA, low-confidence levels D and E

Confidence scale: A (highest, curated) to E (lowest, predicted from motifs or co-expression)

Confidence E, positive mode of regulation (471):
1110038F14Rik, 1810010H24Rik, 2610028H24Rik, Abhd13, Abi3bp, Abr, Acaca, Acap3, Acsf2, Acsl5, Acsl6, Adam15, Adam33, Adamts2, Adck1, Aebp1, Agap1, Ahctf1, AI661453, Aimp1, AK157302, Ak3, Aldh5a1, Amn, Ank3,
Ankrd16, Apcdd1, Arhgap15, Arhgef1, Arhgef10, Arhgef10l, Arhgef15, Arhgef16, Arl15, Artn, Atp1a2, Atp2a1, Atp2c2, Atxn7, AU022252, Aurkaip1, BC048507, Bcl6b, Bcorl1, Begain, Blcap, Bmp2k, Boc, Borcs8, Brsk1,
Brsk2, Brwd3, Bst1, C1qbp, C6, Cabin1, Cables1, Cav2, Cbx7, Ccdc3, Ccdc88b, Cdc25a, Cdc42, Cdk5rap2, Cep57, Cep83, Cercam, Cfap46, Cfap99, Cfd, Chaf1b, Chrdl1, Chrdl2, Cisd1, Ckmt1,
Clstn3, Cmc2, Cntfr, Cntrob, Col4a2, Colec11, Coq8b, Cpd, Cpeb1, Ctbp2, Cth, Cul2, Cul7, Cxcr4, Cxxc5, Cyb561a3, Cybc1, Daxx, Dclk1, Dgkz, Dhrs3, Dnaaf9, Dnm1, Dpt, Drc11,
Drc5, Drd2, Dusp8, Dynll1, E2f8, Edar, Efemp2, Egflam, Egr3, Elapor2, Elovl5, Emid1, Emp3, Epha3, Ephb4, Errfi1, Exoc6, Fads3, Fam110d, Fam171a1, Fam174c, Fam76b, Fam81a, Fbh1, Fbln1,
Fbln7, Fbrsl1, Fbxo31, Fem1b, Fer, Fndc3a, Foxn2, Foxp2, Frmd4a, Fsd1, Fst, Ftcd, G3bp2, Gabrd, Gal, Galnt2, Galnt2l, Gata2, Gdf10, Gdf7, Ggt1, Gjb2, Glb1l, Gli2, Glyr1,
Gnai2, Gnal, Gnptg, Golm1, Gpc4, Gpt2, Grik4, Grin2d, Grk4, Gsn, Gstp1, Gstp2, H6pd, Haao, Hck, Hdac7, Helt, Hes6, Hey1, Hipk2, Hlf, Hmces, Hmg20b, Hmga1, Hmga1b,
Hnrnph1, Hnrnpul1, Hoxb9, Hs6st1, Hsd17b7, Hsdl2, Htatsf1, Idua, Ifnar2, Igf2r, Igfbpl1, Il12rb1, Il17d, Inka2, Inpp5f, Iqsec3, Irf1, Irf7, Irx1, Isca1, Islr, Itm2c, Itpr2, Itpripl1, Jmjd1c,
Jun, Kcnab2, Kcnh8, Kcnn1, Kcnn2, Kcnq1, Kctd17, Kdelr3, Kdm2a, Kdm2b, Keap1, Khsrp, Kif13b, Kif1a, Kirrel1, Klc2, Klf11, Klf13, Krt24, Lamb1, Lamc3, Lamp5, Lancl3, Lats1, Lgi4,
Lig4, Lingo1, Liph, Loxhd1, Lrsam1, Lrtm2, Ltbp2, Ltbp4, Ly6d, Lypd6, Lyrm2, Map3k10, Map3k11, Map7, Marchf5, Mat1a, Matn2, Med22, Med30, Megf6, Mfap2, Mgll, Micall1, Mis12, Mlc1,
Mmp15, Mmp17, Mov10l1, Mri1, Mrpl21, Mrps26, Msi2, Mtx1, Mvp, Mxd4, Mxra8, Myl6, Myo1d, Myom3, Myrip, Mzt2, Nab1, Nbl1, Ncoa5, Ndufb3, Ngly1, Nkx6-3, Nop14, Npas1, Nrg1,
Ntan1, Ntrk2, Nudt3, Numbl, Olfm1, Olfml1, Oscar, Osr2, Otud5, P3h1, Palm, Park7, Pcdhac1, Pcnt, Pdia2, Pdk2, Pfkfb4, Pfkl, Phldb1, Picalm, Pitpnm3, Pla2g1b, Plec, Plpp2, Plppr3,
Plxdc1, Pmm1, Pnck, Pnma8b, Pnpla6, Podn, Podnl1, Podxl2, Pparg, Ppp1r16a, Ppp1r1b, Ppp1r2, Ppp2r2b, Prcd, Prkaa2, Prn, Prnd, Prokr2, Prr36, Prr5, Prrt4, Prrx2, Pskh1, Psmd8, Psme4,
Psrc1, Ptgds, Ptk2b, Ptpn5, Ptprf, Rab11fip5, Rab27a, Rabac1, Rad51d, Rasl12, Renbp, Rhobtb1, Rmi2, Rnaset2a, Rnaset2b, Rnf180, Rnf31, Robo3, Rpl12, Rpl35, Rpl4, Rspo1, Rtn4r, Runx1t1, Rxfp1,
Sall4, Scara3, Scara5, Sec11c, Sec14l1, Sephs1, Septin9, Sez6l, Sf3a3, Sfrp2, Sgms2, Sh3bgrl3, Sigirr, Sik1, Sipa1l3, Siva1, Slc12a7, Slc12a9, Slc16a3, Slc17a7, Slc1a7, Slc22a17, Slc25a26, Slc35e1, Slc36a1,
Slc47a1, Slc4a1, Slc52a3, Slc6a9, Slc7a1, Slc9a3, Slco2b1, Smad6, Smoc1, Smpd2, Snca, Snx18, Sod3, Sorcs3, Sox10, Sp1, Sp5, Spaca9, Specc1, Spem2, Spon2, Sptbn4, Srcin1, Srgap2, Srrm3,
Srsf9, Ssbp4, Ssc5d, Sspn, Stk16, Stx1b, Sult3a1, Sult3a2, Sult4a1, Sult5a1, Syde1, Syndig1l, Syngap1, Tbc1d1, Tbck, Tbxas1, Tcf3, Tdrp, Tgfb1, Thap1, Thbs3, Thoc7, Tie1, Tmbim1, Tmc6,
Tmem216, Tmprss4, Tnfaip2, Tnfaip3, Tns1, Top3a, Trappc1, Trim34a, Trim34b, Trio, Trip6, Tsc2, Tsks, Tspan11, Tspan7, Ttpal, Tvp23a, Txlng, Txndc5, Ubb, Ubn1, Ubtd1, Ulbp1, Upf3a, Utp4,
Vav3, Vill, Vim, Vps9d1, Wdr86, Wdr90, Wdr93, Wfikkn2, Wnk2, Wnt5a, Xylb, Zc3h4, Zfp276, Zfp326, Zfp410, Zfp518b, Zfp65, Zfp746, Zfp78, Zfp839, Zwilch
